Disease: autosomal recessive intellectual developmental disorder 43
Species: Homo sapiens
Database: Alliance of Genome Resources disease annotations
Description: An autosomal recessive intellectual developmental disorder that is characterized by impaired intellectual development, poor language skills, short stature, and dysmorphic features and that has material basis in homozygous mutation in the KIAA1033 gene (WASHC4) on chromosome 12q23. Some patients may have significant motor delays.
Identifier: DOID:0081207
Synonyms: INTELLECTUAL DISABILITY, AUTOSOMAL RECESSIVE 43; Mental Retardation, Autosomal Recessive 43; MRT43; WASHC4-RELATED CONDITION
Parent terms: is a autosomal recessive intellectual developmental disorder
Evidence codes: IAGP association of genotype and phenotype

Associated genes (1):
- WASHC4 (WASH complex subunit 4): implicated, IAGP
